ZIC2
Homo sapiens, miEAA, TransmiR Transcription factors precursor

microRNAs (13):
- hsa-mir-4727
- hsa-mir-4999
- hsa-mir-4757
- hsa-mir-663a
- hsa-mir-4453
- hsa-mir-4263
- hsa-mir-4657
- hsa-mir-3146
- hsa-mir-3648-2
- hsa-mir-1322
- hsa-mir-10396a
- hsa-mir-339
- hsa-mir-3140
